PD182629
Homo sapiens, Probes & Drugs

Targets (5):
- ADRA2A (adrenoceptor alpha 2A): biochemical pActivity 6.48
- ADRA2B (adrenoceptor alpha 2B): biochemical pActivity 6.48
- ADRA2C (adrenoceptor alpha 2C): biochemical pActivity 6.48
- HTR2A (5-hydroxytryptamine receptor 2A): biochemical pActivity 6.32
- HTR2C (5-hydroxytryptamine receptor 2C): biochemical pActivity 7.19
